# ectodermal dysplasia 13

Organism: Rattus norvegicus
Source: Rat Genome Database disease ontology annotations
Evidence codes: ISO sequence orthology

An ectodermal dysplasia characterized by severe oligodontia accompanied by anomalies of hair and skin that has material basis in homozygous or compound heterozygous mutation in the KREMEN1 gene on chromosome 22q12.1.

Genes annotated directly (1):
- Kremen1 (kringle containing transmembrane protein 1): ISO from OMIM; ISO from ClinVar PMID:25741868

Identifier: DOID:0111650
Synonyms: ECTD13; ectodermal dysplasia 13, hair/tooth type; KREMEN1-RELATED DISORDER
Parent terms: is a autosomal recessive disease; is a ectodermal dysplasia
